# MYH-9 related disease

Organism: Mus musculus
Source: Alliance of Genome Resources disease annotations
Evidence codes: IEA electronic annotation; TAS traceable author statement

A blood platelet disease that has material basis in mutations in the MYH9 gene. It is characterized by thrombocytopenia, enlarged platelets, sensorineural hearing loss and presenile cataract.

Associated genes (4):
- Myh14 (myosin, heavy polypeptide 14): implicated via orthology, IEA based on zip (Dme)
- Myh11 (myosin, heavy polypeptide 11, smooth muscle): implicated via orthology, IEA based on zip (Dme)
- Myh10 (myosin, heavy polypeptide 10, non-muscle): implicated via orthology, IEA based on zip (Dme)
- Myh9 (myosin, heavy polypeptide 9, non-muscle): implicated, TAS (Myh9<tm1.1Mjk>) PMID:21908426; TAS (Myh9<tm7.1Rsad>) PMID:21908426 | marker via orthology, IEA based on MYH9 (Hsa) | implicated via orthology, IEA based on MYH9 (Hsa), zip (Dme)

Identifier: DOID:0060651
Synonyms: Alport syndrome with leukocyte inclusions and macrothrombocytopenia; Alport syndrome with macrothrombocytopenia; APSM; autosomal dominant MYH9 spectrum disorders; BDPLT6; bleeding disorder, platelet-type, 6
Parent terms: is a sensorineural hearing loss; is a thrombocytopenia; is a blood platelet disease
Child terms with annotated genes: autosomal dominant nonsyndromic deafness 17 (1)
